# proteasome core complex

Organism: Homo sapiens
Source: Harmonizome dataset COMPARTMENTS Curated Protein Localization Evidence Scores
Set type: cellular component
Association: protein-cellular component associations by integrating evidence from manual literature curation
Measurement: association by literature curation

A multisubunit barrel shaped endoprotease complex, which is the core of the proteasome complex. (Gene Ontology, GO_0005839)

Genes (20):
PSMF1, PSMB9, PSMA5, PSMA4, PSMA7, PSMA1, PSMA2, PSMB10, PSMA6, PSMA3, PSMB1, PSMB8, PSMB7, PSMB6, PSMB5, PSMB4, PSMB3, PSMB2, PSMA8, PSMB11
